Smc5-Smc6 complex
Bos taurus, Gene Ontology annotations

A conserved complex that contains a heterodimer of SMC proteins (Smc5p and Smc6p, or homologs thereof) and several other proteins, and is involved in DNA repair and maintaining cell cycle arrest following DNA damage. In S. cerevisiae, this is an octameric complex called Mms21-Smc5-Smc6 complex, with at least five of its subunits conserved in fission yeast and humans.

Identifier: GO:0030915
Parent terms: is a SUMO ligase complex; part of condensed chromosome
Aspect: cellular component
Evidence codes: IBA biological aspect of ancestor; IEA electronic annotation; ISS sequence or structural similarity

Genes annotated directly (2):
- SMC5 (structural maintenance of chromosomes 5): part of, IEA
- SMC6 (structural maintenance of chromosomes 6): part of, IEA

Genes annotated directly: part of, IEA; ISS; IBA (4):
- EID3 (EP300 interacting inhibitor of differentiation 3)
- NSMCE1 (NSE1 homolog, SMC5-SMC6 complex component)
- NSMCE2 (NSE2 (MMS21) homolog, SMC5-SMC6 complex SUMO ligase)
- NSMCE4A (NSE4 homolog A, SMC5-SMC6 complex component)
